Compound: TRPC6-IN-1
Species: Homo sapiens
Database: Probes & Drugs

Targets (12):
- AMPC: biochemical pActivity 5.7
- HPGD (15-hydroxyprostaglandin dehydrogenase): biochemical pActivity 4.45
- TP53 (tumor protein p53): biochemical pActivity 4.85
- HTT (huntingtin): biochemical pActivity 4.95
- HSD17B10 (hydroxysteroid 17-beta dehydrogenase 10): biochemical pActivity 4.7
- LMNA (lamin A/C): biochemical pActivity 4.45
- TRPC3 (transient receptor potential cation channel subfamily C member 3): cellular pActivity 6.35
- TRPC7 (transient receptor potential cation channel subfamily C member 7): cellular pActivity 6.12
- KDM4E (lysine demethylase 4E): biochemical pActivity 4.6
- TRPC6 (transient receptor potential cation channel subfamily C member 6): cellular pActivity 5.46
- TRPC4 (transient receptor potential cation channel subfamily C member 4): cellular pActivity 5.33
- RORC (RAR related orphan receptor C): biochemical pActivity 4.95
